microRNA set: GO0034122 negative regulation of toll like receptor signaling pathway
Species: Homo sapiens
Database: miEAA, miRWalk GO mature

microRNAs (18):
- hsa-miR-330-5p
- hsa-miR-615-3p
- hsa-miR-149-5p
- hsa-miR-17-5p
- hsa-miR-125a-5p
- hsa-miR-16-5p
- hsa-miR-744-5p
- hsa-miR-10a-5p
- hsa-miR-125b-5p
- hsa-miR-185-5p
- hsa-miR-331-3p
- hsa-miR-93-3p
- hsa-miR-124-3p
- hsa-miR-128-3p
- hsa-miR-155-3p
- hsa-miR-423-5p
- hsa-miR-378a-5p
- hsa-miR-24-3p
